Organism: Caenorhabditis elegans
Source: WormEnrichr library GO Biological Process 2018
Set type: genes annotated to a Gene Ontology biological process

Genes (23):
clk-2, daf-16, daf-2, dcap-1, dcap-2, F57C9.6, gcn-2, him-1, lem-3, lite-1, msh-6, nmur-3, npr-3, prmt-1, rad-8, scl-1, smk-1, sro-1, tiar-1, umps-1, xpa-1, xpb-1, xpd-1

Set: response to light stimulus (GO:0009416)
